Organism: Homo sapiens
Source: Enrichr library Jensen DISEASES
Set type: genes associated with a disease
Resource: http://diseases.jensenlab.org/

Genes (10):
ALAS2, GPR173, GUCY2F, MIR3978, MX1, NXT2, RTL9, SNORD96B, TMEM164, VCY

Gene list: non-syndromic X-linked intellectual disability
